Organism: Dictyostelium discoideum
Source: Gene Ontology annotations
Aspect: molecular function
Evidence codes: IBA biological aspect of ancestor; IDA direct assay; IEA electronic annotation; ISS sequence or structural similarity

Genes annotated directly (7):
- tsfm: enables, IEA; IBA
- tufM: enables, IEA; ISS; IBA
- gfm1: enables, IEA; IBA
- efaAI: enables, IDA PMID:2215665; IEA; IBA
- efa1B: enables, IEA; ISS PMID:9546041
- efaAII: enables, IDA PMID:2215665; IEA; IBA
- eif5a: enables, IEA; IBA

Genes annotated directly: enables, IEA (4):
- DDB_G0280703
- DDB_G0286023
- efa1G
- gfm2

Genes annotated directly: enables, IBA (7):
- cinC
- DDB_G0270386 (hypothetical protein)
- DDB_G0273411 (hypothetical protein)
- DDB_G0273555 (hypothetical protein)
- efbA
- elp
- gtpbp1 (GTP-binding protein 1)

GO term: translation elongation factor activity
Functions in chain elongation during polypeptide synthesis at the ribosome.
Identifier: GO:0003746
Parent terms: is a translation factor activity
